GO term: spinal cord motor neuron migration
Species: Rattus norvegicus
Database: Gene Ontology annotations
Description: The orderly movement of a spinal cord motor neuron from one site to another. A spinal cord motor neuron is a motor neuron that passes from the spinal cord toward or to a muscle and conducts an impulse that causes movement.
Identifier: GO:0097476
Parent terms: is a motor neuron migration
Child terms with annotated genes: lateral motor column neuron migration (3)
Aspect: biological process
Evidence codes: ISO sequence orthology

Genes annotated directly (1):
- Olig3 (oligodendrocyte transcription factor 3): acts upstream of or within, ISO

Further genes annotated to more specific terms (3):
- Dab1 (DAB adaptor protein 1)
- Lhx1 (LIM homeobox 1)
- Reln (reelin)
